# Brwd1 (bromodomain and WD repeat domain containing 1)

Organism: Mus musculus
Source: RegNetwork

Targets (1):
Pou5f1
